Organism: Homo sapiens
Source: GenCC gene-disease validity submissions

Genes (1):
- IL23R (interleukin 23 receptor): strong (autosomal recessive, PanelApp Australia) PMID:30578351 PMID:35829840

Disease: inherited susceptibility to mycobacterial diseases
Identifier: MONDO:0019146
